Organism: Mus musculus
Source: CellMarker 2.0
Tissue: Neocortex
Condition: normal

Marker genes (3):
- Crym (crystallin, mu): experiment (PMID 31728515)
- Fezf2 (Fez family zinc finger 2): experiment (PMID 31728515)
- Foxp2 (forkhead box P2): experiment (PMID 31728515)

Cell type: Corticofugal Projection Neuron, Neocortex
Papers: FIN-Seq: transcriptional profiling of specific cell types from frozen archived tissue of the human central nervous system. Nucleic acids research 2019 (PMID 31728515)
